PMC7553275-ppat.1008851.s008.xlsx-UP Ehec Genes overlap-Common To All
Homo sapiens, Enrichr library Rummagene signatures

Study: PMC7553275
Set type: gene sets mined from supplementary tables of open-access papers
Resource: https://rummagene.com/

Labelled up (28):
- AREG (amphiregulin)
- ATF3 (activating transcription factor 3)
- BBC3 (BCL2 binding component 3)
- BRI3 (brain protein I3)
- CCL20 (C-C motif chemokine ligand 20)
- CYP1A1 (cytochrome P450 family 1 subfamily A member 1)
- DUSP10 (dual specificity phosphatase 10)
- DUSP5 (dual specificity phosphatase 5)
- EREG (epiregulin)
- GCOM1 (GCOM1, MYZAP-POLR2M combined locus)
- HMGB2 (high mobility group box 2)
- HSPA1B (heat shock protein family A (Hsp70) member 1B)
- JUNB (JunB proto-oncogene, AP-1 transcription factor subunit)
- MAFF (MAF bZIP transcription factor F)
- MAP1LC3B (microtubule associated protein 1 light chain 3 beta)
- MAP1LC3B2 (microtubule associated protein 1 light chain 3 beta 2)
- MAX (MYC associated transcriptional regulator X)
- MYZAP (myocardial zonula adherens protein)
- PIM1 (Pim-1 proto-oncogene, serine/threonine kinase)
- PNRC1 (proline rich nuclear receptor coactivator 1)
- POLR2M (RNA polymerase II subunit M)
- RAB5A (RAB5A, member RAS oncogene family)
- RAB9A (RAB9A, member RAS oncogene family)
- SDCBP (syndecan binding protein)
- SERTAD2 (SERTA domain containing 2)
- TIPARP (TCDD inducible poly(ADP-ribose) polymerase)
- WEE1 (WEE1 G2 checkpoint kinase)
- YOD1 (YOD1 deubiquitinase)
